# MP_ABNORMAL_RETINA_CONE_CELL_OUTER_SEGMENT_MORPHOLOGY

Organism: Mus musculus
Source: MSigDB 2026.2.Mm, Mammalian Phenotype Ontology

any structural anomaly of the retinal cone cell region in which the visual pigment rhodopsin is in invaginations of the cell membrane

Members (18):
Atp8a2, Cep78, Chd7, Cnga3, Cngb3, Cyp4v3, Gucy2e, Lrat, Mef2d, Prkcq, Prom1, Prph2, Rab28, Rorb, Rs1, Sdccag8, Sema4a, Slc24a1

Exact source: MP:0008449
